Organism: Homo sapiens
Source: Harmonizome dataset CTD Gene-Chemical Interactions
Set type: chemical
Association: gene-chemical associations by manual literature curation
Measurement: association by literature curation

Genes (13):
CASP1, CD4, CD40, CD58, CD83, CD86, CXCL10, ICAM1, IL18, IL1B, IL4, IL6, MYD88

Set: Adjuvants, Immunologic
Link: http://ctdbase.org/detail.go?type=chem&acc=D000276
